DDX11 (Homo sapiens): relations recorded in curated interaction databases

DDX11 interacts with AGBL4 (BioGRID) [PMID 33961781]; ATF2 (BIND) [PMID 15546613]; ATP5F1B (IntAct/BioGRID) [PMID 30021884]; ATXN7L1 (BioGRID) [PMID 33961781]; AVIL (IntAct/BioGRID) [PMID 28514442, 33961781]; AZIN2 (IntAct/BioGRID) [PMID 28514442, 33961781]; BCL6 (BIND) [PMID 15531890]; CAMK2G (BioGRID) [PMID 26344197]; CCT8L2 (BioGRID) [PMID 33961781]; CDH19 (BioGRID) [PMID 28514442, 33961781]; CDH23 (BioGRID) [PMID 33961781]; CHTF18 (BioGRID) [PMID 18499658]; CNOT2 (IntAct/BioGRID) [PMID 26496610]; CREBBP (BIND) [PMID 15616580]; CUL3 (BioGRID) [PMID 35563538]; DNAJA2 (BioGRID) [PMID 33961781]; DNMT1 (BioGRID) [PMID 31097223]; DOCK5 (IntAct/BioGRID) [PMID 28514442, 33961781]; DSCC1 (BioGRID) [PMID 18499658]; E2F1 (BIND) [PMID 11799066, 11799067]; E2F4 (BIND) [PMID 11799066, 11799067, 15525513, 15782160]; EDN3 (BioGRID) [PMID 33961781]; EFNB1 (BioGRID) [PMID 33961781]; EIF4ENIF1 (BioGRID) [PMID 34133714]; ELP3 (BIND) [PMID 15616580].
DDX11 interacts with ERP27 (BioGRID) [PMID 33961781]; EZH2 (BioGRID) [PMID 31097223]; FANCA (BioGRID) [PMID 28215707]; FEN1 (BioGRID) [PMID 18499658]; FKBP5 (BioGRID) [PMID 35271311]; FOXO3 (BIND) [PMID 15084260]; FUZ (IntAct/BioGRID) [PMID 28514442, 33961781]; GGT7 (IntAct/BioGRID) [PMID 28514442, 33961781]; GNB2 (BioGRID) [PMID 37689310]; H3-3A (BIND) [PMID 15616580]; H3-3B (BIND) [PMID 15616580]; H3-4 (BIND) [PMID 16025112]; H4C1 (BIND) [PMID 15616580]; H4C11 (BIND) [PMID 15616580]; H4C12 (BIND) [PMID 15616580]; H4C13 (BIND) [PMID 15616580]; H4C14 (BIND) [PMID 15616580]; H4C15 (BIND) [PMID 15616580]; H4C16 (BIND) [PMID 15616580]; H4C2 (BIND) [PMID 15616580]; H4C3 (BIND) [PMID 15616580]; H4C4 (BIND) [PMID 15616580]; H4C5 (BIND) [PMID 15616580]; H4C6 (BIND) [PMID 15616580]; H4C8 (BIND) [PMID 15616580].
DDX11 interacts with H4C9 (BIND) [PMID 15616580]; HHIPL1 (BioGRID) [PMID 33961781]; IARS2 (IntAct/BioGRID) [PMID 28514442, 33961781]; IL17RA (IntAct/BioGRID) [PMID 28514442]; JUN (BIND) [PMID 15546613]; KAT7 (IntAct/BioGRID/HPRD) [PMID 16169070]; KBTBD4 (IntAct/BioGRID) [PMID 28514442, 33961781]; KLHL34 (BioGRID) [PMID 33961781]; KMT2A (BIND) [PMID 15960974]; MYC (BIND) [PMID 12857727]; NAA11 (BioGRID) [PMID 33961781]; NCOR1 (BIND) [PMID 15531890]; NCOR2 (BIND) [PMID 15531890]; NOL4 (BioGRID) [PMID 33961781]; NPRL3 (IntAct/BioGRID) [PMID 28514442]; PCDHA4 (IntAct/BioGRID) [PMID 28514442, 33961781]; PCNA (IntAct/BioGRID) [PMID 18499658, 32705708]; PFN2 (IntAct/BioGRID/HPRD) [PMID 16169070]; PITX1 (BIND) [PMID 15960973]; PLAUR (IntAct/BioGRID) [PMID 26186194, 28514442, 33961781]; PLEKHA4 (BioGRID) [PMID 31091453]; PPP4R1L (BioGRID) [PMID 33961781]; PRKACB (IntAct/BioGRID) [PMID 32707033]; PRPS2 (BioGRID) [PMID 33961781]; PRRC2B (BioGRID) [PMID 34133714].
DDX11 interacts with RBL2 (BIND) [PMID 15525513]; RFC2 (BioGRID) [PMID 18499658]; SDHAP2 (BioGRID) [PMID 33961781]; SKP2 (IntAct/BioGRID) [PMID 28514442, 33961781]; SLC31A1 (BioGRID) [PMID 33961781]; SLURP1 (BioGRID) [PMID 33961781]; SMARCA4 (BIND) [PMID 15616580]; SMARCA5 (BIND) [PMID 15616580]; SMG9 (IntAct/BioGRID) [PMID 26496610]; SNX21 (IntAct/BioGRID) [PMID 28514442, 33961781]; SP1 (BIND) [PMID 15550242]; SSRP1 (BIND) [PMID 15616580]; STAT5A (BIND) [PMID 15735688]; TENT5A (IntAct/BioGRID) [PMID 28514442, 33961781]; TGM2 (BioGRID) [PMID 33961781]; THBS3 (IntAct/BioGRID) [PMID 26186194, 28514442, 33961781]; TIMELESS (IntAct) [PMID 32705708]; TOMM22 (IntAct/BioGRID) [PMID 28514442, 33961781]; TP53 (BIND) [PMID 15735750, 15897882, 16009130]; USP43 (IntAct/BioGRID) [PMID 26496610]; VCPIP1 (BioGRID) [PMID 33961781]; VPS33A (BioGRID) [PMID 29778605]; WDFY3 (IntAct/BioGRID) [PMID 28514442, 33961781]; YBEY (IntAct/BioGRID) [PMID 28514442, 33961781]; ZNF174 (BioGRID) [PMID 33961781].
DDX11 is in a complex with CHTF18 (CORUM) [PMID 18499658]; DSCC1 (CORUM) [PMID 18499658]; ESCO1 (CORUM) [PMID 18499658]; PCNA (CORUM) [PMID 18499658]; RAD21 (CORUM) [PMID 17105772]; SMC1A (CORUM) [PMID 17105772]; SMC3 (CORUM) [PMID 17105772]; WDHD1 (CORUM) [PMID 18499658].